Gene set: FLUDIAZEPAM
Species: Homo sapiens
Database: Harmonizome dataset DGIdb Drug Targets 2026
Description: A 1,4-benzodiazepinone that has formula C16H12ClFN2O. (Chemical Entities of Biological Interest Ontology, CHEBI_31618)
Link: https://dgidb.org/results?searchType=drug&searchTerms=FLUDIAZEPAM
Set type: drug
Association: protein-drug associations by data aggregation and curation
Measurement: association by data aggregation

Genes (17):
GABRR2, GABRR3, GABRR1, TSPO, GABRG1, GABRE, GABRD, GABRB3, GABRB1, GABRG2, GABRP, GABRB2, GABRG3, GABRA3, GABRA5, GABRA2, GABRA1
